Organism: Drosophila melanogaster
Source: Alliance of Genome Resources disease annotations
Evidence codes: IEA electronic annotation

Associated genes (7):
- Eglp2 (Entomoglyceroporin 2): implicated via orthology, IEA based on Aqp2 (Rno)
- Drip (drip): implicated via orthology, IEA based on Aqp2 (Rno)
- Eglp3 (Entomoglyceroporin 3): implicated via orthology, IEA based on Aqp2 (Rno)
- Eglp4 (Entomoglyceroporin 4): implicated via orthology, IEA based on Aqp2 (Rno)
- Prps (Phosphoribosyl pyrophosphate synthetase): implicated via orthology, IEA based on PRS4 (Sce)
- Eglp1 (Entomoglyceroporin 1): implicated via orthology, IEA based on Aqp2 (Rno)
- Prip (prip): implicated via orthology, IEA based on Aqp2 (Rno)

Further genes annotated to more specific terms (9):
- Bre1 (Bre1)
- Cisd2 (CDGSH iron sulfur domain 2)
- ClC-a (Chloride channel-a)
- mt:ND1 (mitochondrial NADH-ubiquinone oxidoreductase chain 1)
- Ndae1 (Na[+]-driven anion exchanger 1)
- Sirt1 (Sirtuin 1)
- Stim (Stromal interaction molecule)
- Uro (Urate oxidase)
- wfs1 (wolfram syndrome 1)

Disease: diabetes insipidus
A kidney disease that is characterized by polydipsia and polyuria with a dilute urine having a specific gravity less than 1.010, hypernatremia, and dehydration.
Identifier: DOID:9409
Parent terms: is a pituitary gland disease; is a kidney disease
Child terms with annotated genes: Wolfram syndrome (3); nephrogenic diabetes insipidus (12)
